# myeloid neoplasm

Organism: Rattus norvegicus
Source: Rat Genome Database disease ontology annotations
Evidence codes: ISO sequence orthology

A bone marrow cancer that is formed of any one of the bone marrow cells belonging to the granulocytic (neutrophil, eosinophil, basophil), monocytic/macrophage, erythroid, megakaryocytic and mast cell lineages.

Genes annotated directly (34):
- Akr1c3 (aldo-keto reductase family 1, member C3): ISO PMID:1665987
- Atg2b (autophagy related 2B): ISO from CTD PMID:26280900
- Bcr (BCR activator of RhoGEF and GTPase): ISO from CTD PMID:22875613
- Calr (calreticulin): ISO from CTD PMID:29047144
- Cbl (Cbl proto-oncogene): ISO from ClinVar PMID:17446348; ISO PMID:22315494 | disease progression, ISO PMID:19387008; ISO PMID:20951944
- Cd36 (CD36 molecule): ISO PMID:12479587
- Dnmt3a (DNA methyltransferase 3 alpha): ISO from ClinVar PMID:25363760
- Egr1 (early growth response 1): ISO PMID:17420284
- Etv6 (ETS variant transcription factor 6): ISO PMID:9044825
- F3 (coagulation factor III, tissue factor): treatment, ISO PMID:16959024
- Fgfr1 (Fibroblast growth factor receptor 1): ISO PMID:12969958; ISO from CTD PMID:21936542 | treatment, ISO PMID:15448205
- Fgfr1op2 (FGFR1 oncogene partner 2): ISO from CTD PMID:22875613
- Flt3 (Fms related receptor tyrosine kinase 3): ISO PMID:17936561
- Gfi1 (growth factor independent 1 transcriptional repressor): ISO PMID:22932805
- Gfi1b (growth factor independent 1B transcriptional repressor): ISO PMID:19360458
- Gpx1 (glutathione peroxidase 1): ISO PMID:27077777
- Gskip (GSK3B interacting protein): ISO from CTD PMID:26280900
- Hspa5 (heat shock protein family A (Hsp70) member 5): ISO PMID:21937694
- Igf1r (insulin-like growth factor 1 receptor): ISO from CTD PMID:35568132
- Irf4 (interferon regulatory factor 4): ISO PMID:20585039
- Irf8 (interferon regulatory factor 8): ISO PMID:20585039
- Jak2 (Janus kinase 2): ISO from CTD PMID:22087750; ISO PMID:23845539 | severity, ISO PMID:15858187
- Kras (KRAS proto-oncogene, GTPase): ISO PMID:21451123
- Mecom (MDS1 and EVI1 complex locus): ISO from CTD PMID:29047144; ISO PMID:9044825
- Mpl (MPL proto-oncogene, thrombopoietin receptor): ISO from CTD PMID:29047144
- Mthfr (methylenetetrahydrofolate reductase): ISO PMID:23107469
- Npm1 (nucleophosmin 1): ISO PMID:23226219
- Nqo1 (NAD(P)H quinone dehydrogenase 1): ISO PMID:18829548
- Nqo2 (N-ribosyldihydronicotinamide:quinone dehydrogenase 2): ISO PMID:12351651
- Nras (NRAS proto-oncogene, GTPase): disease progression, ISO PMID:21586752
- Runx1 (RUNX family transcription factor 1): ISO PMID:15784726
- Tert (telomerase reverse transcriptase): ISO from CTD PMID:29047144
- Tp53 (tumor protein p53): ISO from CTD PMID:29370077
- Zmym2 (zinc finger MYM-type containing 2): ISO from CTD PMID:22875613

Shown not to apply (1):
- Jak2 : no association, ISO PMID:23845539

Further genes annotated to more specific terms (252):
Abcb1a, Abcc2, Abcg2, Abl1, Abl2, Ace, Afg2a, Agt, Aicda, Akap12, Akt1, Alb, Alkbh5, Alox5, Antxr2, Apoe, Arhgap26, Arid4a, Asxl1, Atm, Aurka, B2m, Bap1, Bard1, Bcl2,
Bcl2l1, Bcl2l10, Bcorl1, Birc5, Bmal1, Bmi1, Bnip3, Braf, Btg1, Ca9, Cad, Casp6, Cbx7, Ccl2, Ccn1, Ccnd1, Ccnd2, Ccnd3, Cd40, Cd40lg, Cd46, Cd86, Cdk4, Cdkn1b, Cdkn2a,
Cdkn2a_v1, Cdkn2a_v2, Cdkn2b, Cdkn2c, Cfhr1, Chek2, Chi3l1, Chordc1, Cpb2, Crbn, Crebbp, Crkl, Cry1, Cry2, Csf2, Csf3, Csf3r, Ctla4, Cux1, Cyp1a1, Cyp2c6, Cyp3a9, Ddx41, Dhodh, Dido1,
Dis3, Dnmt1, Dnmt3b, Dsg2, E2f1, Eif1ax, Elane, Eng, Ephx1, Epor, Erbb3, Ercc1, Ercc2, Erf, Esr2, Ezh2, Fas, Faslg, Fat1, Fcgr2a, Fgf2, Fgfr3, Fgg, Flt3lg, Fto,
Gab2, Gata1, Gata2, Gpx3, Gsr, Gstm1, Gstp1, Gstt1, H19, H1f4, H3c1, Hba-a1, Hbb-b1, Hdac4, Hes1, Hfe, Hk1, Hmmr, Hmox1, Hoxb9, Hras, Hspb1, Icam1, Igf2r, Ikzf1,
Il10, Il1a, Il1b, Il1rn, Il4r, Il6, Il7r, Itpkb, Jak3, Kdm5c, Kdm6a, Kmt2a, Kmt2c, Lats1, Lig4, Lrrc56, Maf, Mapk14, Mcl1, Mdm2, Mefv, Met, Mettl14, Mettl3, Mga,
Mir150, Mir155, Mir17, Mir19a, Mir27a, Mir320a, Mir92a1, Mlf1, Mpig6b, Mst1r, Mtr, Mtrr, Muc1, Myb, Ncor2, Ncstn, Nf1, Nfkbia, Nono, Notch1, Notch2, Nox1, Nuak1, Nup98, Parp1,
Pdgfa, Pdgfb, Pdgfrb, Pecam1, Per1, Per2, Per3, Pf4, Pik3r2, Pml, Polr1g, Pon1, Ppp2r1a, Pramex1, Prmt5, Prtn3, Psors1c2, Pthlh, Ptpn11, Rac2, Ranbp2, Rb1, Rbbp8, Rbp1, Rbsn,
Recql4, Robo1, Rras, Rras2, RT1-Ba, RT1-Bb, RT1-CE16, Rxra, Samhd1, Setbp1, Sgk1, Sh2b3, Sipa1, Smad4, Sod2, Sparc, Spp1, Src, Srsf1, Stat5a, Tcf3, Tcn2, Tet2, Tet3, Tfrc,
Tgfb1, Thpol1, Tnf, Tnfrsf10b, Tnfrsf13b, Tnfrsf17, Tnfsf8, Trmt1, Tyms, Ulk4, Umps, Usp15, Vcam1, Vegfa, Vps45, Vwf, Wt1, Xdh, Xpo5, Xrcc1, Xrcc3, Xrcc4, Xrcc5, Yap1, Ythdf1,
Yy1, Zrsr2

Identifier: DOID:0070004
Synonyms: myeloid malignancy; myeloid tumor; myeloproliferative disorder; myeloproliferative disorders
Parent terms: is a bone marrow cancer
Child terms with annotated genes: chronic neutrophilic leukemia (1); erythroleukemia (13); myeloproliferative neoplasm (34); thrombocytosis (22); myelofibrosis (20); myelodysplastic/myeloproliferative neoplasm (28); chronic myeloid leukemia (86); Leukemoid Reaction (1); multiple myeloma (163)
